pyrroline-5-carboxylate reductase activity
Arabidopsis thaliana, Gene Ontology annotations

Catalysis of the reaction: L-proline + NADP+ = 1-pyrroline-5-carboxylate + NADPH + H+.

Identifier: GO:0004735
Parent terms: is a oxidoreductase activity, acting on the CH-NH group of donors, NAD or NADP as acceptor
Aspect: molecular function
Evidence codes: IBA biological aspect of ancestor; IEA electronic annotation; ISS sequence or structural similarity

Genes annotated directly (1):
- P5CR (pyrroline-5- carboxylate (P5C) reductase): enables, IEA; IBA; ISS PMID:8022935
